Organism: Homo sapiens
Source: CellMarker 2.0
Tissue: Atrium
Condition: normal

Marker genes (1):
- HEPACAM (hepatic and glial cell adhesion molecule): reported as MLC2A; review (PMID 33952430)

Cell type: Cardiomyocyte, Atrium
Cell Ontology: CL:0000746
Papers: Maturing heart muscle cells: Mechanisms and transcriptomic insights. Seminars in cell & developmental biology 2021 (PMID 33952430)
